# GMP reductase complex

Organism: Canis lupus familiaris
Source: Gene Ontology annotations
Aspect: cellular component
Evidence codes: IEA electronic annotation

An oxidoreductase complex which is capable of GMP reductase activity. It catalyses the irreversible reaction: GMP + 2 H+ + NADPH => IMP + NADP+ + NH4.

Genes annotated directly (2):
- GMPR (guanosine monophosphate reductase): part of, IEA
- GMPR2 (guanosine monophosphate reductase 2): part of, IEA

Identifier: GO:1902560
Parent terms: is a oxidoreductase complex
